Organism: Rattus norvegicus
Source: Gene Ontology annotations
Aspect: biological process
Evidence codes: IBA biological aspect of ancestor; IDA direct assay; IEA electronic annotation; IMP mutant phenotype; ISO sequence orthology; ISS sequence or structural similarity

Genes annotated directly (16):
- Aif1 (allograft inflammatory factor 1): involved in, ISS; ISO
- Arhgap25 (Rho GTPase activating protein 25): involved in, IEA; ISO
- Bin2 (bridging integrator 2): involved in, IBA; ISO
- Cdc42 (cell division cycle 42): involved in, ISS; ISO
- Clcn2 (chloride voltage-gated channel 2): involved in, IEA; ISO
- Fcgr1a (Fc gamma receptor 1A): acts upstream of or within, ISO | involved in, IEA
- Havcr1 (hepatitis A virus cellular receptor 1): involved in, IMP PMID:18414680; IBA; ISO
- Havcr1l1 (hepatitis A virus cellular receptor 1 like 1): involved in, IBA
- Havcr1l2 (hepatitis A virus cellular receptor 1 like 2): involved in, IBA
- Igg-2a (gamma-2a immunoglobulin heavy chain): involved in, IEA
- Igh-6 (immunoglobulin heavy chain 6): involved in, IEA
- Marco (macrophage receptor with collagenous structure): involved in, IMP (occurs in astrocyte; occurs in brain; has input App; part of amyloid-beta clearance) PMID:15987691
- Sh3bp1 (SH3-domain binding protein 1): involved in, ISS; ISO
- Timd2 (T-cell immunoglobulin and mucin domain containing 2): involved in, IBA
- Trem2 (triggering receptor expressed on myeloid cells 2): acts upstream of or within, ISO | involved in, ISO
- Vamp7 (vesicle-associated membrane protein 7): involved in, IDA PMID:15133481; IBA

Genes annotated directly: involved in, ISO (9):
- Itgb2 (integrin subunit beta 2)
- Elmo1
- Arhgap12 (Rho GTPase activating protein 12)
- Adgrb1 (adhesion G protein-coupled receptor B1)
- Msr1 (macrophage scavenger receptor 1)
- Rac1 (Rac family small GTPase 1)
- Gsn (gelsolin)
- Myh9 (myosin, heavy chain 9)
- Itgam (integrin subunit alpha M)

Genes annotated directly: acts upstream of or within, ISO (11):
- Abca1 (ATP binding cassette subfamily A member 1)
- Clec7a (C-type lectin domain containing 7A)
- LOC134481532 (low affinity immunoglobulin gamma Fc region receptor III)
- Gulp1
- Sirpa (signal-regulatory protein alpha)
- Treml4 (triggering receptor expressed on myeloid cells-like 4)
- Fcgr2a (Fc gamma receptor 2A)
- Clcn3 (Cl-/H+ antiporter 3)
- Fcgr2b (Fc gamma receptor 2B)
- Mfge8 (milk fat globule EGF and factor V/VIII domain containing)
- Fcer1g (Fc epsilon receptor Ig)

Further genes annotated to more specific terms (7):
Xkr4, Xkr7, Xkr6, Thbs1, Becn1, Xkr8, Megf10

GO term: phagocytosis, engulfment
The internalization of bacteria, immune complexes and other particulate matter or of an apoptotic cell by phagocytosis, including the membrane and cytoskeletal processes required, which involves one of three mechanisms: zippering of pseudopods around a target via repeated receptor-ligand interactions, sinking of the target directly into plasma membrane of the phagocytosing cell, or induced uptake via an enhanced membrane ruffling of the phagocytosing cell similar to macropinocytosis.
Identifier: GO:0006911
Parent terms: is a plasma membrane invagination; part of phagocytosis
Child terms with annotated genes: engulfment of apoptotic cell (9)
